Organism: Homo sapiens
Source: Probes & Drugs

Targets (14):
- ABCC2 (ATP binding cassette subfamily C member 2): cellular pActivity 4.05
- APAF1 (apoptotic peptidase activating factor 1): biochemical pActivity 5.04
- DACA: inhibitor; drug target
- DACB: inhibitor; drug target
- DACC: inhibitor; drug target
- FTSI: inhibitor; drug target
- L3MBTL1 (L3MBTL histone methyl-lysine binding protein 1): biochemical pActivity 4.5
- MRCA: inhibitor; drug target
- MRCB: inhibitor; drug target
- MRDA: inhibitor; drug target
- PENA: inhibitor; covalent
- PLCG1 (phospholipase C gamma 1): biochemical pActivity 5.92
- SIRT5 (sirtuin 5): biochemical pActivity 4.75
- TDP1 (tyrosyl-DNA phosphodiesterase 1): biochemical pActivity 4.85

Compound: CEFIXIME
